Structure: R4R_hyp
Species: Caenorhabditis elegans
Database: WormBase anatomy annotations
Description: male tail seam cell, R4 right.
Identifier: WBbt:0008050
Parent terms: is a R4_hyp

Genes expressed here (1):
- lin-29 (C2H2-type domain-containing protein;Zinc finger transcription factor lin-29): WBPaper00003403
